Organism: Drosophila melanogaster
Source: Gene Ontology annotations
Aspect: molecular function
Evidence codes: IBA biological aspect of ancestor; IEA electronic annotation; ISS sequence or structural similarity

Genes annotated directly (1):
- ras (raspberry): enables, IEA; ISS; IBA

GO term: IMP dehydrogenase activity
Catalysis of the reaction: inosine 5'-phosphate + NAD+ + H2O = xanthosine 5'-phosphate + NADH + H+.
Identifier: GO:0003938
Parent terms: is a oxidoreductase activity, acting on the CH-OH group of donors, NAD or NADP as acceptor
